ARID3A (AT-rich interaction domain 3A)
Homo sapiens, ChEA3 tissue library, pancreas

Content: genes co-expressed with the factor in samples of this tissue

Co-expressed genes (300):
SBK1 IGDCC3 PCDHGB4 AC104131.1 HIC2 PCDHB2 IGF2BP1 ARID3B MEX3A FOXA1 CCDC8 FIGNL2 LLGL1 LAMA1 CADM4 SCUBE3 FAM171A2 CLDN6 COL4A5 KDM5B NRXN3 SOX11 LRRN1 PLD3 DNMT3A
QPRT ADAMTS16 MVB12B VTN PCDHB5 HEPH C2CD4C BRSK1 GATA4 VWCE CDH2 NINL ACSS3 SMIM10L2B TMEM178A DPY19L3 RCOR2 CPXM1 KDM6A ADAMTS7 NLGN4X CDH6 TUBB2B IGDCC4 PCDHA10
CD276 SLC2A3 VANGL2 RAD1P2 SSC4D PROC COL4A6 CTNND2 MAGED4B ZMYM3 FZD5 CAMSAP3 RPRM ISX ADGRL3 DIPK2A APOE GFRA3 FREM2 TYRO3 CBX2 DBN1 PNMA3 ARL5B SERPINA11
SERPINF2 RP11-344E13.1 ACVR2B SMIM10L2A EMID1 SPMIP5 GPRC5C VIL1 LMX1B MYCN MSI1 HES1 PLPPR3 NNAT KLHDC8B SOX4 TLCD4 SP8 FRAS1 GAL3ST3 ZNF532 WSB1 MMP15 P3H1 KDM6B
LAMB1 GALNT16 IGF2 RBM46 EXOC7 RHOU SEMA6A CNTNAP2 NIPSNAP1 GUCA1A CRACD SOX1 JPH3 COL26A1 FBN3 LIN28B CTD-2005D20.1 ANOS1 BCAM GPC2 DCAF12L2 CECR2 DSC2 TRIM24 AMOT
GTF2IP4 IGFBP2 LRIG3 GATA6 SMTNL2 HS3ST4 BCL7A ELFN1 CGN LCN9 CASK MARCKSL1 PURG KCNH8 ZNF764 IGSF3 RP11-350D17.3 RAB11FIP4 TMEM200C HNRNPA0 MFAP2 PCDH19 SSBP3 TGIF2 GYG2
FZD7 DCX DPYSL5 GPR50 ITIH1 LRRC4B HABP2 MARCKS PRR5-ARHGAP8 GFRA1 POU3F4 PXDN FAM131B GPC6 TBC1D16 SPRING1 COL2A1 CLSTN3 RP5-961K14.1 ECE1 CRISPLD1 PBX2 LRRN2 DPYSL4 LRCH2
NR2F6 ARHGAP42P2 SALL1 ELAPOR2 HTR1E PLCG1 CTPS2 DPP10 MOXD1 MEX3B PARD6G AGPAT4 WEE1 PLEKHA8 GREB1 LYPD1 LHFPL1 CLDN19 EFNB3 CKAP4 EFS AQP10 C5 SINHCAF KEL
TDG NUAK2 TUBB3 FGFR2 SMO LMX1A SHROOM2 NREP FZD2 ENC1 CTXN1 CADM3 KDM4B SALL4 PCBP4 DDC IFT140 GUCY1A2 ZNRF1 CDKN1C PLEKHG4B ELAVL2 MYH10 KCNT2 PLCL1
TP53INP1 TMEFF1 FGFR4 TEAD2 PBXIP1 TCF3 BTG2 TMEM190 PCDHGA11 SDK2 HES6 MAGED4 PPP6R2P1 DSP NHSL1 B4GALNT4 TSPAN6 WDR86 SULT1C4 PABPC4L ART5 BMF MEGF10 TCF7L1 NPW
GTF2IP1 CBARP SERINC5 MACROH2A2 HPN LYPD6B PRDM16 SLC2A14 CELSR2 NYNRIN CCNJ PHC1 CASKIN1 CLIC6 NEUROD4 IPO5P1 PPP2R3B FARP1 FGF11 GPC4 MAF CHGA AMHR2 ZBTB39 FAM181B
RP4-669L17.8 REC8 PPP1R3B RNASEH1P1 LYPD6 F7 PTPRG DCAF12L1 CCDC60 CDKN2B FBLN1 EBF4 KCNH6 PCDHA12 AFDN FOXA2 GABRA2 IGLON5 HMX1 DPYSL3 NARF TLE1P1 FSTL1 GLDC CER1
